# positive regulation of axon guidance

Organism: Homo sapiens
Source: Gene Ontology annotations
Aspect: biological process
Evidence codes: IEA electronic annotation; IMP mutant phenotype

Any process that activates or increases the frequency, rate or extent of axon guidance.

Genes annotated directly (2):
- ROBO3 (roundabout guidance receptor 3): involved in, IEA
- TUBB2B (tubulin beta 2B class IIb): involved in, IMP PMID:23001566

Further genes annotated to more specific terms (1):
ATOH7

Identifier: GO:1902669
Synonyms: positive regulation of axon pathfinding; up regulation of axon guidance; up regulation of axon pathfinding; up-regulation of axon guidance; up-regulation of axon pathfinding; upregulation of axon guidance
Parent terms: is a positive regulation of neuron projection development; is a regulation of axon guidance
Regulates: positively regulates axon guidance
Child terms with annotated genes: positive regulation of retinal ganglion cell axon guidance (1)
